CPSF3 (cleavage and polyadenylation specific factor 3) (part 2 of 2)
Homo sapiens, GTRD 20.06

Method: at least one ChIP-seq meta-cluster of the factor in the promoter, -1000 to +100 bp from the transcription start site

Bound genes, continued:
IFI30, IFI35, IFITM1, IFRD1, IFRD2, IFT172, IFT38, IFT74, IGF2BP3, IKZF4, IL10RB, IL11RA, IL17RA, IL5, IL6R, ILF2, ILK, ILKAP, IMMP1L, IMP3, IMPA1, IMPDH2, ING1, ING2, ING2-DT,
ING5, INKA1, INO80, INO80C, INO80E, INPP5E, INPP5F, INPP5K, INTS1, INTS12, INTS15, INTS5, INTS6, INTS6-AS1, IPO13, IPO4, IPO5, IPO9, IPO9-AS1, IQSEC1, IRAK1, IREB2, IRF1, IRF2BP1, IRF2BP2,
IRF3, IRF9, IRGQ, IRS1, IRS2, IRX3, IRX5, ISG15, ISG20, ISL2, IST1, ISY1, ISYNA1, ITFG2, ITGA2, ITGA3, ITGAE, ITGB1, ITGB1-DT, ITGB1BP2, ITGB3BP, ITIH4, ITPR1, ITPR3, ITPRIP,
ITPRIPL2, IVD, IZUMO4, JADE1, JADE2, JAG2, JARID2, JDP2, JKAMP, JMJD1C, JMJD4, JMJD6, JMJD7, JMJD7-PLA2G4B, JMJD8, JMY, JOSD1, JOSD2, JPH1, JPH2, JPT2, JPX, JRK, JRKL, JUND,
JUP, KANK2, KANK3, KAT14, KAT2A, KAT5, KAT6A, KAT6B, KAT8, KATNAL1, KATNAL2, KAZALD1, KAZALD1-DT, KBTBD2, KBTBD4, KBTBD6, KBTBD6-DT, KCMF1, KCNN4, KCTD11, KCTD18, KCTD9, KDM3A, KDM3B, KDM4B,
KDM5B, KDM7A, KDM7A-DT, KGD4, KIAA0319L, KIAA0753, KIAA1191, KIAA1549, KIAA1958, KIF21A, KIF23, KIF2C, KIFBP, KIFC3, KLC1, KLC2, KLF10, KLF16, KLHDC3, KLHDC4, KLHL11, KLHL12, KLHL20, KLHL35, KLHL42,
KLHL5, KLLN, KMT2A, KMT2B, KMT2C, KMT2D, KMT5A, KMT5B, KPNA1, KPTN, KRABD2, KRAS, KREMEN2, KRT8P12, KRTCAP3, L3HYPDH, LACC1, LAG3, LAGE3, LAMP1, LAMTOR2, LAMTOR3, LARP1, LARP4, LARP4B,
LARP4B-DT, LARS2, LBHD1, LBR, LCN15, LCOR, LDAH, LDHA, LDLR, LEMD1, LENG9, LEO1, LEPR, LEPROT, LFNG, LGALS3, LIFR-AS1, LIG4, LIMA1, LIMD1, LIMK1, LIN52, LIN54, LINC00163, LINC00466,
LINC00473, LINC00629, LINC00680, LINC00869, LINC00921, LINC01089, LINC01126, LINC01194, LINC01275, LINC01359, LINC01465, LINC01503, LINC01547, LINC01569, LINC01600, LINC01623, LINC01635, LINC01703, LINC01716, LINC01730, LINC01962, LINC01963, LINC01978, LINC02028, LINC02166,
LINC02352, LINC02412, LINC02458, LINC02482, LINC02518, LINC02593, LINC02709, LINC02762, LINC02831, LINC02846, LINC02870, LINC02980, LINC03002, LINC03011, LINC03143, LINC03146, LIPT1, LITAF, LLGL2, LLPH, LLPH-DT, LMAN2, LMBR1, LMLN, LMNA,
LMO4, LNC-LBCS, LNCOC1, LNPEP, LOC100288637, LOC100507250, LOC101927609, LOC101928053, LOC101928450, LOC101929609, LOC102723305, LOC102723324, LOC105369147, LOC105369167, LOC105370047, LOC105371899, LOC105374655, LOC107984643, LOC107985532, LOC122526780, LOC124900193, LOC124900275, LOC124900372, LOC124900375, LOC124900443,
LOC124901582, LOC124902769, LOC124902860, LOC124903031, LOC124903629, LOC124903852, LOC124904048, LOC124904631, LOC124904642, LOC124904686, LOC124904695, LOC124904890, LOC124904917, LOC124905119, LOC127814295, LOC646012, LONP1, LONRF3, LOX, LPCAT1, LPCAT3, LPGAT1, LPGAT1-AS1, LPIN1, LPP,
LPP-AS2, LPXN, LRIG3, LRIG3-DT, LRP2BP, LRP6, LRR1, LRRC14, LRRC23, LRRC27, LRRC37A3, LRRC37A5P, LRRC40, LRRC42, LRRC45, LRRC47, LRRC49, LRRC51, LRRC58, LRRC59, LRRC75A, LRRC8D, LRRFIP2, LRRK1, LRSAM1,
LRWD1, LSM11, LSM14A, LSM14B, LSM5, LSMEM1, LSP1, LSS, LTAP1, LTBP3, LTBP4, LTBR, LTK, LTV1, LUC7L2, LUC7L3, LUZP1, LYRM4, LYSET, LZIC, LZTS2, MACF1, MACIR, MAD1L1, MAD2L1BP,
MADD, MAF1, MAFF, MAFK, MAGOHB, MAIP1, MAK16, MALAT1, MAMDC4, MAML1, MAMSTR, MAN1B1, MAN2A2, MAN2B1, MAN2B2, MAN2C1, MAP1LC3B, MAP2K2, MAP2K5, MAP2K5-DT, MAP2K7, MAP3K1, MAP3K12, MAP3K20, MAP3K3,
MAPK12, MAPK14, MAPK15, MAPK1IP1L, MAPK6, MAPK6-DT, MAPK8IP1, MAPK8IP3, MAPKAPK5, MAPKAPK5-AS1, MAPKBP1, MARCHF10, MARCHF2, MARCHF6, MARCHF6-DT, MARCHF7, MARK4, MARVELD1, MARVELD2, MATK, MATR3, MAU2, MAVS, MAZ, MBD1,
MBD3, MBNL1, MBTPS1, MBTPS2, MCCC1, MCEE, MCIDAS, MCM3AP, MCM3AP-AS1, MCM7, MCMBP, MCOLN1, MCRIP1, MCRIP2, MDFIC, MDH2, MDK, MDM2, MDM4, MDP1, MED1, MED13L, MED16, MED23, MED26,
MED29, MED9, MEF2A, MEF2D, MEIS2, MELTF-AS1, MEMO1, MEPCE, MET, METAP1D, METRN, METTL15, METTL23, METTL26, METTL2B, METTL9, MEX3A, MEX3D, MFHAS1, MFN2, MFSD12, MGAT1, MGAT5B, MGC16275, MGLL,
MIA3, MICA, MICAL3, MICALL2, MICB, MICOS10, MICOS10-DT, MID1, MIDN, MIF, MIF4GD, MIF4GD-DT, MINCR, MIR1302-3, MIR141, MIR150, MIR153-1, MIR1538, MIR1915, MIR193BHG, MIR200C, MIR200CHG, MIR210, MIR210HG, MIR2113HG,
MIR3143, MIR3178, MIR3180-5, MIR3187, MIR3188, MIR3190, MIR3613, MIR3621, MIR3678, MIR3681HG, MIR378D2HG, MIR3913-2, MIR4482, MIR4492, MIR4512, MIR4519, MIR4530, MIR4638, MIR4754, MIR4769, MIR5087, MIR5188, MIR5695, MIR574, MIR5787,
MIR602, MIR638, MIR662, MIR6792, MIR6821, MIR7-3, MIR7-3HG, MIR762HG, MIR933, MIRLET7I, MIS18A, MISO1, MIX23, MKRN2, MKX, MLF2, MLLT1, MLLT6, MLST8, MLX, MLXIP, MMACHC, MMP24OS, MMRN2, MMS22L,
MNMIP1, MNT, MNX1, MOAP1, MOB1B, MOB3A, MOB4, MOGS, MON2, MOV10, MPC2, MPDU1, MPDU1-AS1, MPG, MPHOSPH10, MPLKIP, MPND, MPP3, MPV17, MRFAP1L2, MRGPRG-AS1, MRNIP, MRNIP-DT, MROH1, MROH6,
MRPL11, MRPL13, MRPL16, MRPL20, MRPL24, MRPL28, MRPL38, MRPL40, MRPL53, MRPL57, MRPL58, MRPL9, MRPS14, MRPS15, MRPS18C, MRPS22, MRPS23, MRPS25, MRPS28, MRPS31, MRPS31P5, MRPS5, MRPS6, MRPS7, MRRF,
MRTFA, MRTFB, MRTO4, MSANTD2, MSANTD2-AS1, MSANTD3, MSL2, MSLNL, MST1, MTA2, MTARC1, MTBP, MTERF4, MTF1, MTF2, MTFR1L, MTFR2, MTG1, MTG2, MTHFD2L, MTHFS, MTIF2, MTMR9, MTNAP1, MTREX,
MTRF1L, MTSS2, MVB12A, MXD1, MXI1, MXRA7, MYADM, MYDGF, MYG1, MYL12-AS1, MYL12B, MYNN, MYO18A, MYO19, MYO1C, MYO9A, MYSM1, N4BP2, NAA20, NAA35, NAA38, NAA60, NAA80, NAB2, NABP1,
NACA, NACC2, NADK, NADSYN1, NAGPA, NALT1, NANOS1, NANOS3, NAP1L4, NAPA, NAPRT, NAT10, NAXE, NCAPG, NCAPG2, NCBP1, NCBP2, NCBP2AS2, NCBP3, NCDN, NCKAP1, NCKIPSD, NCLN, NCOA2, NCOA4,
NCOR2, NCSTN, NDC1, NDFIP2, NDFIP2-AS1, NDST1, NDST2, NDUFA10, NDUFA11, NDUFA6, NDUFA6-DT, NDUFA7, NDUFA9, NDUFAF3, NDUFB2, NDUFB3, NDUFB7, NDUFB9P1, NDUFC2, NDUFC2-KCTD14, NDUFS3, NDUFS7, NDUFS8, NDUFV2-AS1, NEAT1,
NECAB3, NECAP1, NECTIN2, NEGR1, NEK10, NEK2, NEK3, NEK8, NEK9, NELFA, NELFB, NELFCD, NEMP1, NEU3, NEURL2, NEXN, NFAT5, NFATC2IP-AS1, NFATC3, NFE2L3, NFIA, NFIB, NFIC, NFKBIA, NFKBID,
NFRKB, NFS1, NFYA, NFYB, NFYC, NHLRC2, NHLRC3, NHS, NIN, NINJ1, NIP7, NIPSNAP2, NIT2, NKAPP1, NKTR, NLE1, NMD3, NME1, NME1-NME2, NME2, NME3, NME6, NMNAT1, NMRAL1, NMT1,
NOC3L, NOC4L, NOCT, NOL11, NOL12, NOL3, NOL7, NOL9, NOLC1, NOP14, NOP16, NOP2, NOP53, NOSIP, NOTCH1, NOXO1, NPB, NPL, NPLOC4, NPM3, NPR3, NPRL2, NPRL3, NPTN, NPTX1,
NR1D2, NR1H2, NR1H3, NR2C1, NR2C2, NR2C2AP, NR2F1-AS1, NR2F2, NR3C1, NR4A1, NR4A1AS, NR4A2, NRAS, NRBP1, NRDE2, NRG2, NRN1L, NRP1, NRP2, NRXN2, NSA2, NSFL1C, NSL1, NSMCE4A, NSUN2,
NSUN3, NSUN6, NT5C, NT5C2, NT5C3A, NT5DC3, NT5E, NTAN1, NTN3, NTRAS, NUB1, NUBP2, NUDT16-DT, NUDT16L1, NUDT17, NUDT19, NUDT9, NUF2, NUMA1, NUMBL, NUP107, NUP155, NUP205, NUP37, NUP43,
NUP50, NUP50-DT, NUP54, NUP85, NVL, NXF1, NXNL2, NYAP1, OARD1, OAZ3, OCEL1, ODR4, OGDH, OGFOD2, OGFOD3, OGT, OPHN1, OPN1SW, ORAI3, ORMDL2, ORMDL3, OSBPL5, OSGEP, OSMR, OSTC,
OTUB1, OTUD7B, OXCT1, P3H2-AS1, P4HA2, P4HB, PABIR1, PABPC1, PABPC1L, PABPN1, PACS1, PACSIN3, PAF1, PAFAH1B2, PAFAH2, PAK1IP1, PAK2, PAM16, PAPOLG, PAQR4, PARD3, PARD6A, PARL, PARP1, PARP2,
PARP6, PARPBP, PARVB, PATZ1, PAWRP1, PAXBP1, PBRM1, PBXIP1, PCAT2, PCBD2, PCBP1, PCBP1-AS1, PCBP2, PCBP4, PCGF1, PCGF2, PCID2, PCIF1, PCLAF, PCMT1, PCMTD1, PCSK7, PCYT1A, PCYT2, PDAP1,
PDCD2, PDCD2L, PDCD6, PDCL3, PDE4A, PDE4DIPP6, PDE6D, PDE6G, PDE8A, PDGFA, PDGFA-DT, PDHX, PDLIM5, PDLIM7, PDP1, PDPK1, PDS5A, PDXDC1, PELI3, PEMT, PERM1, PES1, PEX11B, PEX11G, PEX12,
PEX19, PEX3, PEX39, PFDN5, PFKFB3, PFKFB3-AS1, PFKL, PFKM, PFN1, PGAM2, PGAM5, PGAP6, PGBD5, PGD, PGGT1B, PGM3, PGRMC2, PGS1, PHAF1, PHF1, PHF12, PHF19, PHF21A, PHF23, PHIP,
PHKA2, PHKG1, PHLDA1, PHLDA3, PHLDB3, PHPT1, PHTF2, PHYKPL, PI4KA, PI4KB, PIAS2, PIAS3, PICART1, PIDD1, PIERCE2, PIEZO1, PIGO, PIGO-AS1, PIGV, PIGW, PIK3CA, PIK3CA-DT, PIK3IP1, PIK3R3, PIM1,
PIM2, PIM3, PIMREG, PIN1, PIN1-DT, PIN4, PIP4K2B, PIP5KL1, PIPOX, PITPNA, PITPNA-AS1, PITX3, PKD1, PKM, PKMYT1, PKN3, PLAA, PLAC8, PLCD3, PLCD4, PLCXD1, PLD1, PLD6, PLEC, PLEKHA1,
PLEKHF2, PLEKHG2, PLEKHG4, PLEKHM3, PLEKHN1, PLK1, PLK4, PLOD2, PLPP5, PLXNA3, PMEL, PMPCB, PMS2, PNKP, PNMA1, PNO1, PNPLA2, PNPLA6, PNRC1, PODNL1, POFUT4, POGZ, POLB, POLD1, POLDIP3,
POLE2, POLE3, POLE4, POLG, POLG-DT, POLG2, POLL, POLR1B, POLR1H, POLR1HASP, POLR2C, POLR2D, POLR2E, POLR2H, POLR2I, POLR2J3-UPK3BL2, POLR2L, POLR3C, POLR3F, POLR3K, POM121, POP4, POP5, POU2F3, POU6F1,
PPA2, PPARA, PPARGC1B, PPCDC, PPFIA4, PPIA, PPIB, PPIEL, PPIF, PPM1F, PPM1H, PPM1L, PPM1M, PPOX, PPP1CA, PPP1CB, PPP1CC, PPP1R11, PPP1R12A, PPP1R12C, PPP1R15B, PPP1R16A, PPP1R18, PPP1R35-AS1, PPP1R37,
PPP1R3C, PPP1R9B, PPP2CB, PPP2R1A, PPP2R1B, PPP2R3B, PPP3CB, PPP3CB-AS1, PPP4C, PPP4R2, PPP4R3A, PPP4R3B, PPP4R3B-DT, PPP5D1P, PPP6C, PPP6R1, PPT2, PPT2-EGFL8, PQBP1, PRDM10, PRDM15, PRDM4, PRDX1, PRDX5, PRECSIT,
PREP, PREPL, PREX1, PRH1, PRH1-PRR4, PRICKLE3, PRKAA1, PRKAB2, PRKACA, PRKAG1, PRKCH, PRKRIP1, PRMT1, PRMT2IP, PRMT3, PROCA1, PROSER1, PROZ, PRPF3, PRPF31, PRPF6, PRR12, PRR25, PRR3, PRR4,
PRR5L, PRR7, PRRT1, PRRT2, PRSS21, PRSS23, PRSS27, PRTG, PSCA, PSEN2, PSMA3, PSMA3-AS1, PSMA4, PSMA6, PSMA7, PSMB10, PSMB3, PSMB4, PSMB7, PSMB8, PSMB9, PSMC3IP, PSMD1, PSMD11, PSMD12,
PSMD3, PSMD5, PSME1, PSME3, PSME4, PSMF1, PSMG1, PSMG2, PSMG3, PSMG3-AS1, PSMG4, PSPH, PSTK, PTBP1, PTCD1, PTDSS2, PTEN, PTGES2, PTGES2-DT, PTMA, PTOV1, PTOV1-AS1, PTP4A1, PTPMT1, PTPN14,
PTPN4, PTPRE, PUF60, PUM2, PURA, PUSL1, PVT1, PWWP2A, PWWP2B, PXK, PXYLP1, PYCARD-AS1, PYGO2, PYURF, QDPR, QPCTL, QRICH1, R3HCC1, R3HCC1L, RAB11FIP2, RAB1B, RAB26, RAB35-AS1, RAB3IL1, RAB40C,
RAB5B, RAB5C, RABAC1, RABGAP1, RABGAP1L, RABGAP1L-DT, RABGEF1, RABGGTA, RABGGTB, RABIF, RABL2A, RABL2B, RABL6, RAD1, RAD17, RAD23A, RAD50, RAD51AP1, RAD51C, RAD51D, RAD9A, RAD9B, RALBP1, RALGAPB, RALGDS,
RANBP1, RANBP3, RANBP3-DT, RANGRF, RAPGEF1, RAPGEF3, RAPH1, RARA, RASA2, RASAL2, RASAL2-AS1, RASD2, RASL10B, RASSF8, RASSF8-AS1, RAVER2, RB1CC1, RBBP5, RBCK1, RBKS, RBL1, RBM15B, RBM17, RBM18, RBM22,
RBM26, RBM26-AS1, RBM28, RBM38, RBM39, RBM4, RBM4B, RBM7, RBMX, RC3H1-DT, RCBTB1, RCC1, RCCD1, RCE1, RCL1, RCN1, RCOR1, RCOR2, RCOR3, RDH10, RDH13, RDH5, RECQL4, REEP5, REPIN1,
RERE, RETREG2, REV1, REX1BD, REXO1, REXO4, REXO5, RF02164, RFC2, RFC4, RFC5, RFFL, RFNG, RFWD3, RFX5, RFX5-AS1, RFXANK, RGL1, RGL2, RGMB, RGMB-AS1, RGP1, RGS20, RGS5, RGS9,
RHBDD2, RHBDD3, RHBDF1, RHNO1, RHOBTB1, RHOBTB2-AS1, RHOBTB3, RHOF, RHOT2, RIC8A, RIC8B, RICTOR, RILP, RIMKLB, RIMS3, RIN1, RIPK1, RIT1, RMI1, RMND1, RMP24, RMRP, RN7SK, RN7SKP11, RN7SKP64,
RN7SKP80, RN7SL1, RN7SL2, RN7SL346P, RN7SL38P, RN7SL600P, RN7SL60P, RNA5SP146, RNA5SP60, RNASEH2A, RNF10, RNF11, RNF115, RNF123, RNF151, RNF166, RNF167, RNF169, RNF187, RNF2, RNF213, RNF213-AS1, RNF214, RNF225, RNF25,
RNF32, RNF32-DT, RNF40, RNF44, RNPEP, RNPS1, RNU2-4P, RNU2-63P, RNU4-1, RNU4-2, RNU5B-1, RNU5E-4P, RNU5F-1, RNU6-450P, RNU6-9, RNU6ATAC, RNU7-1, RNU7-113P, RNU7-134P, RNU7-27P, RNVU1-15, RNVU1-21, RNVU1-22, RNVU1-26, RNVU1-3,
RNVU1-6, RNY3, RO60, ROCK2, ROGDI, ROMO1, ROPN1L, RPF2, RPGR, RPH3AL, RPL10A, RPL12, RPL13, RPL13A, RPL13P5, RPL17, RPL17-C18orf32, RPL18, RPL21, RPL23AP5, RPL23AP7, RPL23AP82, RPL27, RPL27A, RPL35A,
RPL36, RPL37, RPL38, RPL4, RPL41, RPL5, RPL7, RPLP1, RPN1, RPP21, RPP25L, RPS10, RPS10-NUDT3, RPS11, RPS12, RPS14, RPS15, RPS15A, RPS15AP11, RPS19, RPS2, RPS20, RPS23, RPS24, RPS25,
RPS26, RPS27A, RPS28, RPS29, RPS5, RPS6, RPS6KB1, RPS7, RPS8, RPSAP31, RPSAP46, RPTOR, RPUSD3, RRAS2, RRM2, RRM2B, RRN3, RRP1, RRP36, RRP7BP, RRP8, RRS1, RRS1-DT, RSAD1, RSRC1,
RSRP1, RTL10, RTN4, RTTN, RUFY2, RUSC1, RUSC1-AS1, RUSF1, RUSF1-DT, RWDD1, RXRB, RXYLT1, S100A1, S100A10, S100A13, S100A5, S100PBP, SACK1A, SACK1E, SACK1G, SAE1, SAMD11, SAMM50, SANBR, SARNP,
SART3, SAXO3, SAXO5, SBF2, SBF2-AS1, SBNO1, SBNO2, SC5D, SCAF11, SCAI, SCAMP3, SCAMP5, SCAP, SCARB1, SCARB2, SCARNA2, SCFD1, SCG5, SCMH1, SCMH1-DT, SCML1, SCN1B, SCN4B, SCNN1A, SCRIB,
SCYL1, SDAD1, SDE2, SDHA, SDHAP4, SDHD, SDR39U1, SEC11C, SEC14L1, SEC14L2, SEC1P, SEC22C, SEC31A, SEC61A2, SEC61B, SEC62, SECISBP2, SECTM1, SELENOF, SELENOH, SELENOO, SELENOS, SELENOW, SELPLG, SEMA3C,
SEMA4B, SEMA4C, SENP1, SENP3, SENP6, SENP8, SEPTIN7, SEPTIN7-DT, SEPTIN9, SERINC2, SERINC4, SERPINB1, SERTAD2, SERTAD3, SET, SETD1A, SETD1B, SETD5, SEZ6L2, SF3A3, SF3B3, SF3B4, SF3B6, SFMBT1, SFXN4,
SGO2, SGPP1, SGSH, SGSM3, SH2B1, SH2D6, SH3BGRL3, SH3GL1, SH3GLB2, SH3RF1, SH3RF3, SHARPIN, SHISA5, SHTN1, SIAH1, SIGIRR, SIKE1, SIL1, SINHCAF, SIPA1, SIRAL2, SIRT5, SIRT7, SIX2, SIX5,
SKA3, SKIDA1, SKIL, SKP1, SLBP, SLC12A2, SLC12A2-DT, SLC12A4, SLC12A6, SLC15A4, SLC16A1, SLC16A3, SLC16A5, SLC17A5, SLC1A3, SLC1A5, SLC20A1, SLC25A1, SLC25A10, SLC25A11, SLC25A12, SLC25A15, SLC25A22, SLC25A28, SLC25A32,
SLC25A39, SLC25A4, SLC25A42, SLC26A11, SLC26A6, SLC27A2, SLC29A1, SLC2A1-DT, SLC30A6, SLC30A6-DT, SLC33A2, SLC35A3, SLC35B1, SLC35B2, SLC35B4, SLC35E3, SLC35F3, SLC35H1, SLC36A1, SLC38A2, SLC38A2-AS1, SLC38A4-AS1, SLC39A13, SLC39A3, SLC39A7,
SLC39A8, SLC3A2, SLC44A2, SLC44A4, SLC45A4, SLC46A1, SLC48A1, SLC4A2, SLC4A8, SLC50A1, SLC52A2, SLC5A3, SLC67A1, SLC71A1, SLC75A1, SLC7A2, SLC7A5, SLC9A3-OT1, SLC9A7, SLC9B1, SLFN5, SLFNL1, SLITRK5, SLX9, SMARCA2,
SMARCAD1, SMARCAD1-DT, SMARCD3, SMC2, SMCO4, SMDT1, SMG1P3, SMG5, SMG9, SMIM26, SMIM29, SMIM29-AS1, SMPD1, SMTN, SMURF2, SMYD5, SNAI1, SNAP25-AS1, SNAP29, SNAP47, SNAPC4, SNAPC5, SNAPIN, SNF8, SNHG16,
SNHG17, SNHG32, SNHG5, SNHG7, SNORA13, SNORA14B, SNORA48, SNORA57, SNORA78, SNORD101, SNORD118, SNORD12C, SNORD1C, SNORD45C, SNORD46, SNORD48, SNORD54, SNORD55, SNORD58B, SNORD60, SNRNP25, SNRPA1, SNRPA1-DT, SNRPB, SNRPC,
SNRPD2, SNRPE, SNRPG, SNTB2, SNX1, SNX12, SNX14, SNX16, SNX17, SNX19, SNX21, SNX24, SNX25, SNX8, SOAT1, SOD2, SORT1, SOS1, SOX2-OT, SP2, SP3, SPAG1, SPAG4, SPAG5, SPAG7,
SPAST, SPATA1, SPATS2, SPCS1, SPEF1, SPHK1, SPHK2, SPIB, SPIDR, SPIN1, SPIRE2, SPNS1, SPNS2, SPOP, SPOUT1, SPPL3, SPRED1, SPRTN, SPRY2, SPSB3, SPTBN1, SQSTM1, SRC, SRCAP, SRD5A1,
SREBF2, SRP19, SRP68, SRP72, SRP9, SRPK2, SRRM2, SRRM3, SRRM5, SRRT, SRSF11, SRSF4, SRSF9, SS18L1, SSBP1, SSBP2, SSH1, SSH2, SSH3, SSR1, SSRP1, SSX2IP, ST13, ST3GAL2, ST6GALNAC2,
ST6GALNAC4, ST6GALNAC6, ST7L, STAG1-DT, STAG3, STAG3L5P, STAM, STAM-DT, STAM2, STAMBPL1, STARD3, STARD4, STAT1, STAT3, STAU2, STAU2-AS1, STIM2, STIM2-AS1, STIMATE, STIMATE-MUSTN1, STK10, STK16, STK24, STK3, STK32C,
STK35, STK36, STK4, STK4-DT, STK40, STKLD1, STMN1, STMP1, STOML2, STOX1, STRADA, STRIP1, STRN3, STT3B, STUB1, STX10, STX16, STX16-NPEPL1, STX18, STX18-AS1, STX5, STX5-DT, STXBP2, STXBP4, STYX,
STYXL1, SUCLG1, SUDS3, SUFU, SUGCT, SUGP1, SUGP2, SUGT1, SUGT1-DT, SULT1A1, SULT6B1, SUMF2, SUN1, SUN2, SUOX, SUPT16H, SUPT3H, SUPT5H, SUPV3L1, SURF1, SURF2, SUSD1, SVIP, SYCE2, SYCE3,
SYMPK, SYN1, SYNCRIP, SYNGAP1, SYNGR3, SYNRG, SYPL1, SYT5, SYT7, TAB1, TAB2, TAB3, TACC3, TACO1, TADA2A, TADA3, TAF10, TAF12, TAF13, TAF1D, TAF2, TAF3, TAF9, TAF9B, TAFA2,
TAMM41, TANGO6, TAOK2, TAOK3, TAPBP, TAPT1, TAPT1-AS1, TARBP2, TAS1R1, TAS1R3, TASOR, TASOR2, TATDN3, TBC1D13, TBC1D14, TBC1D22A, TBC1D4, TBC1D5, TBC1D8, TBCB, TBCD, TBCK, TBK1, TBL1X, TBL1XR1,
TBL3, TBPL1, TBX3, TBXA2R, TCEA1, TCF25, TCF3, TCF7, TCHP, TCTN1, TDG, TDP2, TDRD12, TDRD7, TEAD1, TEAD3, TEDC1, TEDC2, TEDC2-AS1, TEF, TEFM, TEKTIP1, Telomerase-vert, TENM3, TENT4A,
TENT4B, TENT5B, TERC, TESC, TESK1, TESMIN, TEX14, TEX264, TEX30, TEX38, TEX41, TFAM, TFAP2A, TFAP4, TFDP1, TFEB, TFPT, TFR2, TFRC, TGFB3, TGFBI, TGFBR1, TGFBR3, TGIF1, TGIF2,
TGIF2-RAB5IF, TGOLN2, TGS1, THADA, THAP10, THAP3, THAP7, THAP7-AS1, THAP8, THAP9, THAP9-AS1, THBS3-AS1, THEM6, THOC5, THOC6, THOP1, THSD4, THUMPD3-AS1, TICAM1, TIFA, TIGD1, TIGD3, TIMM13, TIMM17B, TIPIN,
TJP1, TJP3, TK2, TLCD1, TLCD2, TLCD3B, TLE3, TLK2, TLL1, TLL2, TLNRD1, TLX3, TM2D3, TM4SF1, TM4SF1-AS1, TM4SF19-AS1, TM9SF1, TMA16, TMBIM4, TMBIM6, TMC4, TMC7, TMCC1, TMCC1-DT, TMCO1,
TMCO4, TMED1, TMEM101, TMEM105, TMEM116, TMEM120A, TMEM120B, TMEM129, TMEM131, TMEM132A, TMEM132B, TMEM134, TMEM14B, TMEM14B-DT, TMEM150A, TMEM167B, TMEM167B-DT, TMEM179B, TMEM18, TMEM184A, TMEM184C, TMEM190, TMEM198B, TMEM209, TMEM214,
TMEM222, TMEM223, TMEM230, TMEM242, TMEM250, TMEM266, TMEM267, TMEM268, TMEM39B, TMEM42, TMEM43, TMEM60, TMEM63A, TMEM68, TMEM79, TMEM87B, TMEM9B, TMF1, TMPOP2, TMPPE, TMSB4X, TNFRSF13C, TNK2, TNNC2, TNPO1,
TNPO2, TNR, TNRC18, TNRC6B, TNS2-AS1, TOB1, TOB1-AS1, TOB2, TOGARAM2, TOM1, TOMM20, TOMM22, TOMM34, TOMM6, TOMM7, TOP3B, TOR1AIP1, TOR3A, TOR4A, TP53I13, TPI1, TPK1, TPM1, TPM3, TPPP,
TPRA1, TPRKB, TRA2B, TRAF4, TRAF7, TRAP1, TRAPPC14, TRAPPC4, TRAPPC9, TRCR1, TRDMT1, TRIAP1, TRIM24, TRIM25, TRIM28, TRIM33, TRIM37, TRIM39, TRIM41, TRIM47, TRIM52, TRIM65, TRIM8, TRIO, TRIP11,
TRIP12, TRIP13, TRIP4, TRIR, TRMT112, TRMT2A, TRMT61A, TRMU, TRNAU1AP, TRUB2, TSC1, TSC22D1, TSC22D2, TSEN15, TSEN54, TSFM, TSGA10, TSKU, TSKU-AS1, TSN, TSNAX, TSNAX-DISC1, TSNAX-DT, TSPAN10, TSPAN12,
TSPAN31, TSPAN4, TSPAN8, TSR1, TSSC4, TTC14, TTC14-DT, TTC16, TTC19, TTC27, TTC28, TTC32, TTC33, TTC39A, TTC4, TTC5, TTC8, TTC9C, TTF2, TTL, TTLL1, TTLL3, TTLL6, TTYH2, TUBA1B,
TUBA1C, TUBB, TUBB1, TUBB3, TUBB4B, TUBD1, TUBGCP2, TUBGCP3, TUBGCP5, TUBGCP6, TUFM, TULP3, TULP4, TUSC1, TUSC2, TUT1, TVP23B, TXLNA, TXN2, TXNDC17, TXNDC9, TXNRD2, TXNRD3, TYMP, TYSND1,
TYW5, TZMP1, U2AF2, U3, U47924.1, U47924.2, UAP1L1, UBA2, UBA52, UBALD1, UBAP2L, UBC, UBE2B, UBE2D3, UBE2D4, UBE2H, UBE2I, UBE2J2, UBE2L3, UBE2M, UBE2Z, UBN1, UBQLN2, UBQLN4, UBR4,
UBR7, UBTF, UBXN1, UBXN2A, UBXN6, UCHL3, UCHL5, UCK1, UCKL1, UFC1, UFD1, UFM1, UFSP1, UGCG, UHRF2, UIMC1, ULK3, UNC119, UNC13D, UNC5B, UPF2, UPF3A, UPK3B, UPP2, UQCC3,
UQCC4, UQCC6, UQCR11, UQCRC1, URAHP, URGCP, URGCP-MRPS24, UROD, USF2, USP11, USP12, USP15, USP19, USP20, USP21, USP3, USP31, USP33, USP36, USP39, USP46, USP46-DT, USP47, USP5, USP6,
USP6NL, USPL1, UTP25, UTP3, UTS2B, VAMP1, VAMP2, VARS1, VARS2, VAT1, VAV2, VCF1, VCP, VCPKMT, VDAC2, VEGFA, VEZF1, VGF, VIM, VPS11, VPS26A, VPS28, VPS29, VPS33A, VPS35L,
VPS37B, VPS37C, VPS37D, VPS39, VPS45, VPS4A, VPS50, VPS51, VPS54, VPS72, VPS9D1, VPS9D1-AS1, VRTN, VSIG10, VSIG10L, VTI1B, VTRNA1-2, VTRNA1-3, VWA3A, VWA7, VWA8, VWA8-AS1, WAC, WARS1, WASF1,
WASHC2A, WASHC4, WBP1, WBP4, WDR11, WDR11-DT, WDR18, WDR24, WDR25, WDR26, WDR27, WDR31, WDR37, WDR38, WDR43, WDR47, WDR55, WDR59, WDR6, WDR62, WDR70, WDR73, WDR76, WDR81, WDR83,
WDR83OS, WDR90, WDSUB1, WEE1, WEE2-AS1, WFIKKN1, WHR1, WNT9A, WRNIP1, WSB2, WWP2, XPC, XPNPEP3, XPR1, XRCC3, XRCC6, XRN1, XTBD1, XXYLT1, YAP1, YAP1-DT, YARS1, YBEY, YBX1, YIF1A,
YIF1B, YIPF1, YJU2, YJU2B, YOD1, YRDC, YWHAZ, YY1, Y_RNA, ZBED11, ZBED4, ZBED5, ZBED5-AS1, ZBED6, ZBED8, ZBED8L, ZBTB10, ZBTB17, ZBTB21, ZBTB22, ZBTB25, ZBTB34, ZBTB35, ZBTB37, ZBTB38,
ZBTB4, ZBTB40, ZBTB44, ZBTB44-DT, ZBTB45, ZBTB6, ZBTB7A, ZC3H10, ZC3H12A, ZC3H15, ZC3H4, ZC3H7A, ZCCHC14, ZCCHC4, ZCCHC8, ZCWPW1, ZCWPW2, ZDHHC12, ZDHHC14, ZDHHC23, ZDHHC3, ZDHHC4, ZDHHC8, ZEB2, ZFAND6,
ZFAS1, ZFAT, ZFP1, ZFP36L1, ZFP36L2, ZFP64, ZFP91, ZFR, ZFTRAF1, ZFYVE21, ZFYVE27, ZFYVE9, ZIC2, ZKSCAN2, ZKSCAN2-DT, ZMIZ2, ZMYM2, ZMYM3, ZMYM4, ZNF121, ZNF148, ZNF169, ZNF200, ZNF202, ZNF205,
ZNF213, ZNF213-AS1, ZNF217, ZNF236, ZNF251, ZNF263, ZNF267, ZNF276, ZNF282, ZNF316, ZNF317, ZNF324B, ZNF331, ZNF335, ZNF34, ZNF346, ZNF35, ZNF362, ZNF367, ZNF383, ZNF384, ZNF385A, ZNF395, ZNF397, ZNF398,
ZNF438, ZNF446, ZNF451, ZNF48, ZNF485, ZNF503, ZNF503-AS2, ZNF510, ZNF511, ZNF511-PRAP1, ZNF512B, ZNF513, ZNF517, ZNF524, ZNF554, ZNF561, ZNF561-AS1, ZNF57, ZNF576, ZNF579, ZNF580, ZNF581, ZNF583, ZNF584, ZNF585B,
ZNF593, ZNF594, ZNF594-DT, ZNF619, ZNF641, ZNF646, ZNF653, ZNF668, ZNF672, ZNF688, ZNF689, ZNF692, ZNF692-DT, ZNF7, ZNF70, ZNF740, ZNF76, ZNF768, ZNF770, ZNF771, ZNF775, ZNF782, ZNF783, ZNF786, ZNF789,
ZNF800, ZNF81, ZNF839, ZNFX1, ZNHIT2, ZRANB2, ZRANB2-DT, ZRSR2, ZSCAN12, ZSCAN16-AS1, ZSCAN21, ZSCAN25, ZSCAN31, ZSWIM7, ZSWIM8, ZWILCH, ZXDC, ZYG11A, ZZZ3
